Organism: Homo sapiens
Source: Probes & Drugs

Targets (4):
- THRB (thyroid hormone receptor beta): biochemical pActivity 4.35
- POLB (DNA polymerase beta): biochemical pActivity 4.6
- TDP1 (tyrosyl-DNA phosphodiesterase 1): biochemical pActivity 4.4
- LMNA (lamin A/C): biochemical pActivity 8.1

Compound: PD228943
